coproporphyrinogen oxidase activity
Xenopus laevis, Gene Ontology annotations

Catalysis of the reaction: coproporphyrinogen III + 2 H+ + O2 = 2 CO2 + 2 H2O + protoporphyrinogen IX.

Identifier: GO:0004109
Synonyms: coprogen oxidase activity; coproporphyrinogen-III oxidase activity; coproporphyrinogenase activity
Parent terms: is a oxidoreductase activity, acting on the CH-CH group of donors, oxygen as acceptor
Aspect: molecular function
Evidence codes: IEA electronic annotation

Genes annotated directly (1):
- rsad1.L (radical S-adenosyl methionine domain containing 1 L homeolog): enables, IEA
